Organism: Homo sapiens
Source: Enrichr library Azimuth 2023
Set type: marker genes of a cell type
Resource: https://azimuth.hubmapconsortium.org/

Genes (9):
KIT, TPSB2, RGS13, TPSAB1, GATA2, MS4A2, CPA3, HPGDS, RHEX

Gene list: Lung V2 (HLCA)-ann Level 3-Mast Cells
